Organism: Homo sapiens
Source: UniBind robust binding sites (part 2 of 6)
Method: ChIP-seq peaks with a well-placed motif match, within 1000 bases of a transcription start site; from most of the collection's experiments

Genes with a site, most supported first, continued:
ZBED5-AS1, LOC124902629, ENSG00000289919, AC124276.1, BMAL1, ENSG00000254791, CYP2R1, RPS13, SAA1, RNA5SP334, HPS5, GTF2H1, E2F8, BBOX1, KIF18A, METTL15, QSER1, TCP11L1, HIPK3, ENSG00000284969, FBXO3, CAT, EHF, PAMR1, FJX1,
WEE2P1, TTC17, AC087276.2, ALKBH3-AS1, AC087521.3, ACCS, CD82, TSPAN18, PHF21A, DGKZ, AMBRA1, ATG13, HARBI1, ZNF408, ARHGAP1, SLC39A13-AS1, MTCH2, AGBL2, AP000781.1, TIMM10, CLP1, ENSG00000255073, OSBP, ENSG00000255139, MRPL16,
MS4A14, AP000777.1, PRPF19, ENSG00000257052, TMEM109, VPS37C, TMEM138, CPSF7, SDHAF2, ENSG00000256591, FADS3, AHNAK, AP001363.2, EEF1G, ENSG00000289562, TUT1, ENSG00000255508, ROM1, EML3, INTS5, LBHD1, UQCC3, BSCL2, TTC9C, POLR2G,
TAF6L, AP001160.2, NXF1, WDR74, RTN3, ZFTA, MARK2, FERMT3, VEGFB, AP001453.1, TRMT112, CCDC88B, LOC102723878, SF1, ENSG00000269038, MAP4K2, ARL2, ARL2-SNX15, AP000944.1, SLC25A45, ENSG00000290057, ENSG00000279243, ENSG00000290061, LTBP3, ENSG00000290026,
PCNX3, SIPA1, CFL1, MUS81, FIBP, CCDC85B, DRAP1, C11orf68, SF3B2, AP006287.2, PACS1, KLC2, LOC124902694, RAB1B, ENSG00000254762, SLC29A2, PELI3, RBM4B, LRFN4, C11orf86, ANKRD13D, POLD4, AP003419.2, CLCF1, ENSG00000256514,
AP003419.3, PPP1CA, RPS6KB2, NUDT8, TCIRG1, ENSG00000289908, CHKA, ENSG00000255236, CPT1A, IGHMBP2, MRPL21, SMIM38, LTO1, PPFIA1, ENSG00000289074, CTTN, ENSG00000246889, INPPL1, AP002761.2, ARHGEF17, RELT, DNAJB13, POLD3, GDPD5, SERPINH1,
DGAT2, DGAT2-DT, UVRAG, THAP12, GVQW3, AP001189.5, LRRC32, RSF1, LINC02728, RAB30-DT, PCF11, CREBZF, PICALM, HIKESHI, CWC15, KDM4D, SESN3, ENSG00000245552, MTMR2, BIRC2, ENSG00000288833, TMEM123, TMEM123-DT, DYNC2H1, CASP4,
MSANTD4, RAB39A, NPAT, ATM, RDX, POU2AF3, CFAP68, FDXACB1, ENSG00000258529, PIH1D2, NKAPD1, ZW10, USP28, LINC02703, BUD13, BUD13-DT, PCSK7, RNF214, CEP164, AP000892.1, PHLDB1, DDX6, AP004609.3, COX7CP3, CXCR5,
HMBS, HINFP, ABCG4, NLRX1, NHERF4, CBL, NECTIN1, ENSG00000254854, TLCD5, GRIK4, TBCEL, LOC124900305, GRAMD1B, MIR4493, VWA5A, ESAM, ESAM-AS1, MSANTD2, MSANTD2-AS1, ENSG00000149557, TIRAP, AP001318.1, DCPS, TIRAP-AS1, ST3GAL4,
ENSG00000278215, LINC02098, ETS1, MIR6090, ARHGAP32, NFRKB, PRDM10, PRDM10-DT, ZBTB44-DT, ZBTB44, AP002856.3, CCDC77, NINJ2, WNK1, AC005841.1, TEAD4, AC005865.2, ENSG00000291189, TIGAR, COPS7A, AC125494.3, ENSG00000288814, AC125494.2, MLF2, ENO2,
ATN1, C1S, PEX5, AC018653.1, FOXJ2, M6PR, CD69, OLR1, KLRK1-AS1, MANSC1, CREBL2, CDKN1B, RPS6P1, EMP1, WBP11, C12orf60, AC007655.1, RECQL, GOLT1B, CMAS, C2CD5, ENSG00000250166, BCAT1, ENSG00000255921, AC087239.1,
ENSG00000289928, ENSG00000255968, ENSG00000247903, TM7SF3, MED21, BMAL2, PPFIBP1, AC087257.1, KLHL42, MANSC4, AC009511.2, ENSG00000256378, ERGIC2, ENSG00000256843, FGD4, ABCD2, YAF2, PPHLN1, PUS7L, IRAK4, PLEKHA8P1, ANO6, ARID2, ENSG00000289229, SCAF11,
ENSG00000289046, TMEM106C, ENSG00000279840, ENSG00000257763, CACNB3, DDX23, WNT1, DDN-AS1, RHEBL1, LMBR1L, ENSG00000258017, TUBA1B, TROAP, FMNL3, TMBIM6, BCDIN3D, COX14, AC074032.1, CERS5, LARP4, ATF1, LETMD1, CSRNP2, SMAGP, SLC4A8,
GALNT6, ACVR1B, AC025259.1, KRT5, KRT8, EIF4B, CSAD, ZNF740, RARG, SLC61A1, SP1, PRR13, ENSG00000257379, CALCOCO1, HOXC11, MIR615, LINC02381, SMUG1, OR10AE3P, CD63, CD63-AS1, ENSG00000257390, MMP19, RAB5B, RPL41,
ZC3H10, ESYT1, AC034102.6, MYL6B, NABP2, ENSG00000144785, CNPY2, STAT2, TIMELESS, BAZ2A, ENSG00000273536, RDH16, SHMT2, AC137834.2, R3HDM2, R3HDM2-DT, DDIT3, LOC128125814, DTX3, AC025165.5, USP15, MIR6125, RASSF3, TBC1D30, GNS,
ENSG00000288591, ENSG00000256083, ENSG00000225422, CAND1, DYRK2, RAP1B, FRS2, CNOT2, PRANCR, KCNMB4, THAP2, FAABTP, RAB21, CAPS2, SYT1, METTL25, CCDC59, AC091214.1, RASSF9, RLIG1, TMTC3, CEP290, DUSP6, AC010201.3, ATP2B1,
ATP2B1-AS1, LINC02392, EEA1, NUDT4, ENSG00000257252, UBE2N, NDUFA12, PGAM1P5, AMDHD1, CCDC38, CDK17, CFAP54, LINC02453, BLTP3B, SCYL2, DEPDC4, ARL1, AC063948.1, RPL9P24, WASHC3, AC012555.2, HSP90B1, ENSG00000289557, SLC41A2, C12orf75,
TCP11L2, POLR3B, TMEM263, TMEM263-DT, FICD, LINC01498, ISCU, ANAPC7, GPN3, FAM216A, PPTC7, PPP1CC, MIR6760, SH2B3, DDX54, RITA1, TESC, ENSG00000258285, PRKAB1-AS1, SRSF9, CABP1, CABP1-DT, ENSG00000231313, OASL2P, CAMKK2,
RNF34, KDM2B, ORAI1, ENSG00000286586, TMEM120B, AC084018.2, SETD1B, MLXIP, CLIP1, ENSG00000289831, RSRC2, KNTC1, HCAR2, HCAR3, KMT5A, RILPL1, CCDC92, ZNF664, ENSG00000274874, BRI3BP, AACS, ENSG00000279343, RAN, ENSG00000280319, ZNF140,
ENSG00000238132, ENSG00000279065, SAP18, LOC124900339, TNFRSF19, SPATA13, SPATA13-AS1, LINC00463, LINC01053, MTMR6, NUP58, AL590787.1, CDK8, RPL21, ENSG00000234772, ENSG00000275294, LNX2, PAN3, ENSG00000261485, ENSG00000289302, USPL1, ALOX5AP, ENSG00000237879, HSPH1, N4BP2L1,
LINC00571, PROSER1, NHLRC3, COG6, WBP4, KBTBD7, EPSTI1, SLC25A30, ENSG00000251015, COG3, LCP1, LRCH1, SUCLA2, SUCLA2-AS1, NUDT15, FNDC3A, CAB39L, RCBTB1, SPRYD7, TRIM13, MIR3613, INTS6-AS1, INTS6, WDFY2, SUGT1,
SUGT1-DT, MIR759, KLF12, FBXL3, MYCBP2-AS1, SLITRK5, MIR4500HG, ENSG00000271395, TGDS, RAP2A, AL442067.3, ENSG00000260992, ENSG00000285448, TMTC4, ENSG00000289594, NALCN, DAOA, RNA5SP38, RAB20, ING1, PRECSIT, ANKRD10, AL442128.2, TUBGCP3, ATP11A,
ENSG00000274922, TFDP1, GAS6, GAS6-DT, ENSG00000259060, METTL17, ARHGEF40, NDRG2, SUPT16H, LOC107984643, TOX4, RAB2B, ENSG00000259054, DAD1, OXA1L, OXA1L-DT, LRP10, CDH24, ACIN1, C14orf119, BCL2L2, PPP1R3E, MIR208B, JPH4, DHRS4,
DHRS4-AS1, NRL, DCAF11, PSME1, EMC9, ENSG00000259529, TM9SF1, ENSG00000288820, MDP1, ENSG00000260669, CIDEB, NFATC4, CBLN3, GZMH, STXBP6, ENSG00000258038, G2E3, ENSG00000151327, SEPTIN7P1, BRMS1L, AL162311.3, ENSG00000258934, DNAAF2, NIN, AL133485.3,
ENSG00000258537, GNG2, RTRAF, AL365295.1, GMFB, SAMD4A, SOCS4, WDHD1, AL158801.3, KTN1-AS1, AP5M1, EXOC5, DAAM1, PPM1A, PRKCH, PRKCH-AS1, PRKCH-AS2, LINC01303, HIF1A, ENSG00000258777, LOC124900352, WDR89, LOC105370532, AL161756.1, FNTB,
AL139022.2, FUT8, ENSG00000276116, MIR625, GPHN, AL359232.1, ATP6V1D, EIF2S1, TMEM229B, RDH11, SUSD6, AC004817.3, DPF3, ENSG00000239544, PAPLN, COQ6, FAM161B, ALDH6A1, LIN52, ABCD4, NPC2, ISCA2, FCF1, AREL1, EIF2B2,
NEK9, AL049780.2, BATF, GPATCH2L, AC016526.4, AHSA1, VIPAS39, ADCK1, NRXN3, CEP128, GTF2A1, GTF2A1-AS1, STON2, FOXN3, AL137230.1, TDP1, PSMC1, ENSG00000275198, CCDC88C, AL049839.3, SYNE3, SYNE3-AS1, GLRX5, SNHG10, RPL23AP10,
SETD3, CCNK, ENSG00000258982, YY1, WARS1, WDR25, BEGAIN, ENSG00000258959, HSP90AA1, WDR20, RCOR1, EIF5, ENSG00000291313, MARK3, AL132712.2, ATP5MJ, MIR4710, AKT1, CDCA4, GPR132, AL512356.4, PACS2, BRF1, MTA1, MTA1-DT,
TEDC1, IGHV3-63, CYFIP1, UBE3A, AC127522.1, GOLGA8B, ENSG00000175779, LOC105370777, EIF2AK4, ENSG00000279409, CHST14, RAD51, RAD51-AS1, ENSG00000251161, OIP5-AS1, ITPKA, EHD4, VPS39, ENSG00000261002, SNAP23, CDAN1, UBR1, TP53BP1, MFAP1, CTDSPL2,
ENSG00000259595, SORD, BLOC1S6, ENSG00000260170, SQOR, GABPB1, ENSG00000244879, GABPB1-IT1, TRPM7, LOC128092252, AP4E1, ENSG00000273674, DMXL2, LEO1, MAPK6-DT, MYO5A, AC018926.2, PRTG, RNU6-1287P, LINC00926, CGNL1, POLR2M, SLTM, ANXA2, RORA,
AC009560.1, LACTB, AC007950.2, AC100830.3, SPG21, SNAPC5, MIR4512, SMASR, AAGAB, IQCH, C15orf61, IQCH-AS1, PIAS1, CLN6, ENSG00000260007, GLCE, KIF23, KIF23-AS1, ENSG00000289525, LINC02205, LRRC49, LARP6, THSD4, ADPGK, NEO1,
LOC124903523, ENSG00000277718, SEMA7A, LOC124900366, ENSG00000260103, AC012435.3, AC100835.1, FAM219B, ENSG00000260152, PRMT2IP, SIN3A, ENSG00000246877, LOC101929408, FBXO22, TMEM266, PSMA4, MORF4L1, CTSH, MTHFS, AC015871.7, ARNT2, ARNT2-DT, ABHD17C, TLNRD1, IL16,
ENSG00000286488, WHAMM, C15orf40, ENSG00000288850, HDGFL3, ZNF592, ENSG00000286505, PDE8A, AKAP13, MIR7706, FANCI, TICRR, AP3S2, ZNF710, ZNF774, LOC105370969, SLCO3A1, NR2F2-AS1, NR2F2, MIR1469, IGF1R, LYSMD4, TARS3, RHBDF1, FAM234A,
PGAP6, RPL23AP5, PIGQ, NHLRC4, WDR90, ENSG00000228201, JMJD8, Z97653.1, TSR3, GNPTG, UNKL-AS1, JPT2, MAPK8IP3, AL031710.2, MSRB1, ZNF598, TRAF7, SNORD60, SNHG19, ENSG00000281010, PGP, TEDC2, ENSG00000260874, ENSG00000215154, LOC652276,
ENSG00000260565, PRSS27, PRSS22, FLYWCH1, KREMEN2, LOC124900372, ZNF213, ZNF213-AS1, LINC00921, ENSG00000290183, NAA60, ZNF597, TRAP1, LOC105371062, MGRN1, NUDT16L1, ZNF500, SEC14L5, ALG1, EEF2KMT, AC026458.2, ABAT, USP7-AS1, EMP2, DEXI,
RSL1D1, ENSG00000263307, KNOP1, IQCK, LDAF1, DNAH3, ABCA15P, ENSG00000283421, SMG1P1, RRN3P3, ENSG00000291060, USP31, SCNN1G, COG7, LOC124903667, PLK1, KDM8, NSMCE1, NSMCE1-DT, IL4R, AC106739.1, ENSG00000278665, ENSG00000278725, ATXN2L, AC145285.6,
AC133550.3, NFATC2IP, AC009093.6, ENSG00000198106, ENSG00000289029, MAZ, AC009133.4, ENSG00000279789, TMEM219, ALDOA, AC093512.1, ENSG00000261416, CD2BP2, ENSG00000260219, ZNF785, AC093249.2, PRR14, FBRS, ENSG00000260899, TMEM265, PHKG2, SETD1A, AC135048.3, STX4, KAT8,
PYCARD, ENSG00000260724, ENSG00000260782, HDIP1, LONP2, AC007610.2, CHD9NB, ENSG00000288801, ENSG00000260765, MIR3935, BBS2, CETP, CFAP69P1, ARL2BP, PLLP, RNU6-1110P, AC009118.1, GOT2, ENSG00000245768, CMTM3, RRAD, CES3, RIPOR1, AC027682.5, AC027682.4,
CARMIL2, ENKD1, C16orf86, EDC4, DPEP2, AC020978.6, ENSG00000279621, SLC7A6, RNU4-30P, ENSG00000260914, NIP7, COG8, TERF2, CYB5B, NFAT5, MIR1538, DDX19A, DDX19A-DT, PHLPP2, AC009097.4, DHODH, ZFHX3-AS1, ZFHX3, AC009120.5, AC099508.1,
TMEM170A, ENSG00000261717, ENSG00000279129, C16orf46, ENSG00000245059, OSGIN1, MEAK7, IRF8, AC092723.5, ENSG00000268804, AC135012.1, ENSG00000289423, KLHDC4, ZC3H18, ENSG00000289151, CYBA, PIEZO1, APRT, GALNS, TRAPPC2L, AC135782.2, ANKRD11, CHMP1A, SPATA33, CDK10,
LINC02166, VPS9D1-AS1, SPIRE2, TLCD3A, CRK, MYO1C, PRPF8, AC130343.2, WDR81, MIR22HG, OVCA2, AC090617.10, LOC101927839, SMG6, SRR, MNT, CAMKK1, MYBBP1A, MED11, PLD2, RNF167, SLC25A11, PFN1, AC004771.4, CAMTA2,
AC004771.3, AC087500.2, DHX33, ENSG00000262099, NLRP1, LOC339166, ENSG00000285471, TXNDC17, KIAA0753, LOC122526780, ENSG00000215067, RNASEK, BCL6B, SLC16A13, ENSG00000279812, GABARAP, ENSG00000279641, ELP5, CTDNEP1, SLC2A4, AC003688.2, NEURL4, ENSG00000224647, TMEM95, AC026954.3,
PLSCR3, FGF11, CHRNB1, TNFSF13, AC016876.3, SNORA48, CD68, SNORA67, DNAH2, KDM6B, NAA38, CHD3, CNTROB, MIR4521, PFAS, AC135178.4, MFSD6L, NTN1, STX8, AC118755.1, SCO1, ADPRM, MYOCD, ENSG00000230647, ZNF286A,
ENSG00000255104, TRPV2, SNHG29, ENSG00000277108, LRRC75A, LINC02090, ENSG00000273948, ENSG00000274836, ALKBH5, SACK1G, EPN2, EPN2-AS1, ENSG00000230607, AKAP10, AC132825.2, MTND1P15, LINC03146, NOS2, SARM1, UNC119, RPL23A, TRAF4, AC010761.2, DHRS13, PHF12,
MYO18A, NUFIP2, SSH2, EFCAB5, AC104984.1, TEFM, COPRS, RHOT1, LNCMB1, RHBDL3, ZNF207, MIR632, PSMD11, AC005899.8, CCL1, RAD51D, SLFN5, PEX12, AP2B1, 7SK, MIR4734, AC006449.6, RPL23, MED1, MIEN1,
IKZF3, ZPBP2, WIPF2, CCR7, EIF1, JUP, NKIRAS2, ZNF385C, KCNH4, GHDC, PSMC3IP, AC067852.5, PLEKHH3, EZH1, RAMP2, RAMP2-AS1, PTGES3L-AARSD1, RUNDC1, PTGES3L, TMEM106A, LINC00910, DHX8, ETV4, DUSP3, LSM12,
G6PC3, HROB, ATXN7L3, UBTF, GJC1, PLCD3, HEXIM1, AC142472.1, ENSG00000233483, ENSG00000267278, SP2, ENSG00000264920, CDK5RAP3, AC004477.3, LINC03057, AC091179.1, ENSG00000248278, NGFR, NXPH3, AC015795.1, KAT7, SAMD14, RSAD1, TOB1, TOB1-AS1,
NME2, RNU6-1158P, RNF126P1, ENSG00000280233, SRSF1, ENSG00000266086, DYNLL2, DYNLL2-DT, ENSG00000290039, RNVU1-34, SKA2, PRR11, YPEL2, DHX40, CLTC, AC091271.1, WFDC21P, ENSG00000280852, USP32, PPM1D, BCAS3, MED13, ENSG00000289293, TLK2, MAP3K3,
LIMD2, STRADA, CCDC47, DDX42, CSHL1, GH1, ICAM2, ERN1, ENSG00000289957, DDX5, AMZ2P1, GNA13, AC006947.1, LOC101928045, NOL11, C17orf58, AMZ2, AC005332.1, ARSG, SLC16A6, WIPI1, AC007639.1, VCF1, MTNAP1, GPRC5C,
ENSG00000236770, AC064805.1, ATP5PD, KCTD2, NT5C, ENSG00000279035, SUMO2, MIF4GD, MIF4GD-DT, GRB2, CASKIN2, TSEN54, GALK1, AC087289.5, ENSG00000279382, CYGB, AC015802.5, LOC105274304, JMJD6, METTL23, MFSD11, SRSF2, TK1, AFMID, SOCS3,
SOCS3-DT, RN7SL454P, CANT1, CBX2, AC100791.1, AC116025.2, TBC1D16, CHMP6, CEP131, RENO1, BAHCC1, NPLOC4, TSPAN10, HGS, ARL16, MAFG, PYCR1, ASPSCR1, DUS1L, FASN, WDR45B, ENSG00000279613, QTGAL, ENSG00000288533, ENSG00000176912,
YES1, AP000894.4, LOC105371956, SMCHD1, CBX3P2, EMILIN2, ENSG00000289061, TGIF1, DLGAP1-AS6, LINC00667, ENSG00000264575, AP001496.2, L3MBTL4, ARHGAP28, ENSG00000264714, AP005120.1, PIEZO2, GNAL, SPIRE1, PSMG2, LDLRAD4, ABHD3, MIB1, AC091043.1, TTC39C,
CABYR, SS18, NOL4, AC104985.1, ENSG00000280406, GALNT1, MOCOS, COSMOC, ARK2N, HDHD2, MIR4527HG, SMAD2, ENSG00000279250, ENSG00000267764, ENSG00000266905, MBD1, LOC105372126, ATP8B1-AS1, ENSG00000231544, PMAIP1, AC022726.2, KDSR, KDSR-DT, HMSD, SERPINB8,
LOC105372165, SOCS6, CYB5A, PTGR3, AC009716.1, ZNF516-AS1, ENSG00000266844, ATP9B, AC114341.2, TPGS1, ENSG00000266933, BSG, PTBP1, MED16, RNU6-9, ARID3A, GPX4, STK11, MIDN, ENSG00000288704, NDUFS7, DAZAP1, ADAMTSL5, MBD3, TCF3,
REXO1, ADAT3, SCAMP4, MOB3A, AP3D1, PLEKHJ1, SF3A2, JSRP1, TIMM13, LMNB2, SLC39A3, ENSG00000267001, ZNF555, NCLN, HMG20B, PIP5K1C, EEF2, ZBTB7A, SIRT6, ANKRD24, EBI3, MPND, TIPE1, MIR7-3HG, MIR7-3,
FEM1A, AC005523.1, ENSG00000267484, UHRF1, SAFB, RPL36, HSD11B1L, MICOS13, CATSPERD, LONP1, NRTN, RANBP3, RANBP3-DT, MLLT1, CLPP, AC011491.3, ALKBH7, GTF2F1, ENSG00000214347, MIR6790, SLC25A23, TNFSF14, GPR108, VAV1, PNPLA6,
STXBP2, AC008763.1, EVI5L, MAP2K7, AC010336.1, TIMM44, AC010336.8, ELAVL1, CERS4, ENSG00000167774, RPS28, NDUFA7, RAB11B, RAB11B-AS1, HNRNPM, ENSG00000279827, ZNF559, ZNF559-ZNF177, ZNF266, ENSG00000287275, ENSG00000196605, PPAN, PPAN-P2RY11, DNMT1, MIR4322,
S1PR2, MRPL4, ICAM4, ENSG00000167807, FDX2, PDE4A, KRI1, SLC44A2, TMED1, ZNF653, ENSG00000267477, ZNF627, ZNF491, AC008543.5, ZNF791, ZNF490, MAN2B1, WDR83, TRIR, HOOK2, TRMT1, STX10, ENSG00000267598, ZSWIM4, ASF1B,
ADGRE5, PTGER1, DNAJB1, NDUFB7, ADGRE3, ZNF333, ADGRE2, BRD4, LOC124904643, AKAP8, AC005785.1, AKAP8L, WIZ, MIR1470, RASAL3, ENSG00000279198, AP1M1, AC020911.3, SLC35E1, LOC105372295, ENSG00000279748, MYO9B, HAUS8, ABHD8, DDA1,
TMEM221, NIBAN3, JAK3, SNORA68, CCDC124, ARRDC2, IL12RB1, RAB3A, AC005759.1, JUND, MIR3188, PGPEP1, SSBP4, KXD1, COPE, DDX49, HOMER3, ENSG00000269019, SUGP1, MAU2, GMIP, ATP13A1, ENSG00000266904, ZNF56P, ZNF493,
BNIP3P39, LINC00662, LINC02987, CCNE1, ZNF507, NUDT19, ENSG00000267475, CEBPG, PDCD2L, UBA2, LOC124904695, ZNF792, MIR6887, ENSG00000288731, ENSG00000289246, FFAR2, U2AF1L4, ENSG00000188223, PSENEN, ENSG00000267120, NFKBID, ENSG00000280194, WDR62, ENSG00000280023, TBCB,
POLR2I, ENSG00000279504, ZNF146, ZNF565, AC092295.1, ZNF260, ZNF383, ZNF540, ZNF571, ZNF573, ENSG00000267422, SPINT2, YIF1B, PLEKHG2, SUPT5H, PSMC4, MAP3K10, SERTAD1, AC010271.2, SERTAD3, SERTAD3-AS1, SPTBN4, SHKBP1, ACTMAP, TMEM91,
TGFB1, ARHGEF1, ZNF574, ENSG00000289115, POU2F2, ENSG00000254887, MIR4323, ENSG00000213904, ZNF575, PLAUR, MIR4531, ENSG00000252200, CEACAM16-AS1, BCL3, NECTIN2, GEMIN7, ERCC2, PPP1R13L, POLR1G, ERCC1, VASP, QPCTL, SNRPD2, DMWD, FOXA3,
IRF2BP1, MYPOP, NOVA2, LOC105372424, HIF3A, PPP5C, PTGIR, LOC124904731, BICRA, AC010519.1, BICRA-AS2, AC011466.1, ODAD1, SYNGR4, CYTH2, LOC105372430, BCAT2, PPP1R15A, AC026803.2, CD37, PRR12, BCL2L12, IRF3, PRMT1, RNU6-841P,
AP2A1, MIR4749, AC018766.1, MIR4750, KCNC3, GARIN5A, EMC10, TMEM277P, KLK8, LOC100133225, ETFB, ENSG00000269403, LIM2, ENSG00000268889, ZNF613, ZNF616, PPP2R1A, ZNF836, ENSG00000267827, AC010320.1, ENSG00000268015, ZNF816, ZNF816-ZNF321P, ZNF765, MYADM,
MBOAT7, TSEN34, FCAR, ENSG00000275012, PPP1R12C, SYT5, PPP6R1, HSPBP1, KMT5C, AC020922.4, RPL28, UBE2S, ZNF628, ENSG00000269859, ZNF580, U2AF2, ZNF787, ZNF583, ZNF304, AC005261.2, ZNF548, ENSG00000269533, ZNF749, ZNF671, ENSG00000268750,
ZNF587B, ZNF587, A1BG-AS1, RPS5, MIR4754, ZNF584, ENSG00000232098, ZNF446, AC012313.7, SLC27A5, CHMP2A, UBE2M, ENSG00000267858, TMEM18, TMEM18-DT, ADI1, LOC124907725, GRASLND, ENSG00000236790, AC092617.1, ID2, ENSG00000290023, KLF11, NOL10, RN7SL832P,
FLJ33534, CIMIP5, SLC66A3, ROCK2, E2F6, CYRIA, SMC6, GEN1, LINC01376, TTC32, ENSG00000271991, LOC100507562, FAM228B, ITSN2, CENPO, PTRHD1, AC012073.1, DNMT3A, ENSG00000289567, ENSG00000227133, CIB4, AGBL5, OST4, SLC5A6, ATRAID,
MPV17, EIF2B4, PPP1CB, LOC100505774, TRMT61B, YPEL5, MEMO1, YIPF4, LTBP1, FEZ2, STRN, HEATR5B, GPATCH11, PRKD3, PRKD3-DT, ENSG00000235848, CYP1B1, ATL2, EML4, EML4-AS1, COX7A2L, MTA3, HAAO, ENSG00000288886, ENSG00000289082,
ZFP36L2, LRPPRC, ENSG00000288707, SOCS5, ENSG00000222005, EPCAM, MSH6, LOC100506235, PPP1R21, ENSG00000272663, LOC105369165, ACYP2, RTN4, MTIF2, PPP4R3B-DT, PPP4R3B, ENSG00000233723, AHSA2P, RPS20P9, MDH1, WDPCP, ENSG00000226756, ENSG00000288986, LINC02245, LOC105369167,
ENSG00000237979, LINC01829, C1D, PPP3R1-AS1, AC017083.1, NFU1, ANXA4, GMCL1, PCBP1, SNRPG, TGFA, ADD2, ANKRD53, EXOC6B, RAB11FIP5, AC010913.1, EGR4, ALMS1, TPRKB, TET3, AC073046.1, MTHFD2, WDR54, ENSG00000159239, C2orf81,
RTKN, PCGF1, HTRA2, HK2, GCFC2, AC005034.6, AC110614.1, SUCLG1, ENSG00000289076, RNF181, ENSG00000288858, ATOH8, ST3GAL5, ENSG00000232504, IMMT, AC009309.1, CHMP3, RNF103, CD8A, IGKV1D-42, ZNF514, ZNF2, ENSG00000289685, ADRA2B, ASTL,
DUSP2, AC012307.1, TMEM127, AC021188.1, ARID5A, ANKRD39, RNU7-96P, MGAT4A, TSGA10, LIPT1, ENSG00000273155, EIF5B, AFF3, AC092667.1, PDCL3, MAP4K4, ENSG00000281162, ENSG00000289167, IL1R1, IL18R1, MRPS9, MRPS9-AS2, AC108058.1, ENSG00000235522, BCL2L11,
RN7SL297P, ZC3H6, CHCHD5, SLC20A1, ENSG00000237753, LOC124907871, PSD4, ENSG00000234174, PAX8, ACTR3, AC110769.2, CCDC93, ENSG00000279227, MTATP6P26, RALB, ENSG00000288524, GYPC, BIN1, MAP3K2, MAP3K2-DT, LIMS2, GPR17, LINC02572, ENSG00000286957, MGAT5,
MIR3679, CXCR4, ENSG00000231758, ZEB2, ENSG00000228236, TNFAIP6, CACNB4, AC079790.1, FMNL2, RPRM, ACVR1, UPP2, PKP4, CCDC148, MARCHF7, AC009961.1, LY75, LY75-CD302, RBMS1, TANK, PSMD14-DT, DPP4, AC019197.1, SCN2A, STK39,
FASTKD1, PPIG, PHOSPHO2, CFAP210, MYO3B, ERICH2, ENSG00000234350, GORASP2, TLK1, CYBRD1, SP3, ENSG00000289296, LINC01305, IFT70B, IFT70A, RBM45, PRKRA, PJVK, PLEKHA3, UBE2E3, ENSG00000236153, FAM171B, MIR1245A, MIR1245B, WDR75,
ENSG00000288866, PMS1, ORMDL1, AC104823.1, SLC39A10, STK17B, HECW2-AS1, GTF3C3, ANKRD44, COQ10B, FTCDNL1, SPATS2L, SGO2, CLK1, NIF3L1, PPIL3, CASP8, FZD7, AC069148.1, SNORD70B, ICA1L, NBEAL1, ABI2, AC080075.1, RAPH1,
ENSG00000227946, INO80D, ENSG00000229647, IDH1, IDH1-AS1, MREG, AC073321.1, ENSG00000233143, ARPC2, AC021016.3, PLCD4, WNT10A, CHPF, TMEM198, CT75, RNF228, WDFY1, ENSG00000286239, MRPL44, IRS1, AC010735.2, COL4A4, COL4A3, MFF, MFF-DT,
TM4SF20, CCL20, LOC124907995, ITM2C, ENSG00000230385, GPR55, AC017104.1, RNU2-22P, LINC00471, COPS7B, PDE6D, EIF4E2, TIGD1, MIR5001, AC114812.2, SH3BP4, ACKR3, LRRFIP1, KLHL30, ILKAP, ASB1, AC016999.1, NDUFA10, COPS9, ANKMY1,
GPR35, MTERF4, ENSG00000289253, PPP1R7, PASK, HDLBP, SEPTIN2, ING5, ZCCHC3, SOX12, NRSN2, CSNK2A1, NSFL1C, CPXM1, PCED1A, VPS16, LZTS3, ENSG00000289183, RNF24, RASSF2, CDS2, AL121757.2, SHLD1, LAMP5, LAMP5-AS1,
ENSG00000243961, ANKEF1, SNAP25, SNAP25-AS1, LOC128706665, MKKS, JAG1, BFSP1, DSTN, SNX5, MGME1, ZNF133, ENSG00000237259, RBBP9, SEC23B, SMIM26, ENSG00000284776, NAA20, CFAP61, CRNKL1, NAPB, APMAP, AL035661.2, NANP, ZNF337-AS1,
FRG1BP, MCTS2, BCL2L1, TTLL9, DUSP15, TM9SF4, ASXL1, NOL4L, DNMT3B, C20orf144, E2F1, CHMP4B, EIF2S2, AHCY, EDEM2, LOC124904972, DLGAP4, TGIF2, DLGAP4-AS1, TGIF2-RAB5IF, MTCL2, SAMHD1, RBL1, AL136172.1, LPIN3,
ENSG00000277611, OSER1, ENSG00000226243, SERINC3, ADA, CCN5, STK4, PI3, PLTP, PCIF1, AL162458.1, CD40, CDH22, ZMYND8, ENSG00000289848, B4GALT5, SPATA2, AL161937.1, LINC01275, PELATON, LINC01270, BCAS4, ADNP, ADNP-AS1, PFDN4,
AURKA, CSTF1, PRELID3B, FAM217B, PPP1R3D, LOC105372703, LOC105372705, PSMA7, MTG2, ENSG00000289537, ADRM1, ENSG00000273812, ENSG00000289634, DIDO1, YTHDF1, FNDC11, GMEB2, MHENCR, C20orf204, BTG3, BTG3-AS1, CHODL, TMPRSS15, MRPL39, JAM2,
AP001442.1, AP001596.1, SCAF4, URB1, ENSG00000256073, ITSN1, KCNE1, RCAN1, DOP1B, DSCR9, AP001432.1, DYRK1A, AP001437.1, AP001437.2, ETS2, PSMG1, AF129408.1, HMGN1, MX2, AP001610.3, ZBTB21, TMPRSS3, WDR4, MIR6070, PDXK,
TMEM97P1, ENSG00000288593, TSPEAR-AS1, SLX9, LINC01547, SLC19A1, PCBP3, LOC101928796, AP001469.3, MCM3AP, YBEY, PRMT2, ENSG00000253481, ADA2, LINC00528, USP18, UFD1, CDC45, COMT, DGCR8, KLHL22, CRKL, LZTR1, AC002470.1, THAP7,
THAP7-AS1, LOC107985532, MIR301B, MIR130B, AP000553.9, YPEL1, MAPK1, PPM1F, ENSG00000224086, TOP3B, LOC124905170, GUSBP11, ENSG00000290440, SPECC1L, SPECC1L-ADORA2A, ADORA2A, LRP5L, CRYBB2P1, GRK3, GRK3-AS1, ASPHD2, TPST2, PITPNB, TTC28-AS1, ENSG00000277460,
HSCB, CHEK2, CCDC117, XBP1, ZNRF3, ZNRF3-AS1, ASCC2, SF3A1, CCDC157, PES1, SLC35E4, PIK3IP1, ENSG00000228839, PATZ1, ENSG00000213888, PISD, PRR14L, YWHAH, YWHAH-AS1, ENSG00000232218, EIF3D, CSF2RB, MPST, RAC2, LGALS1,
ANKRD54, PLA2G6, MAFF, CSNK1E, ENSG00000291015, TPTEP2-CSNK1E, DMC1, TOMM22, ENSG00000228274, SUN2, APOBEC3H, LOC124905119, RPS19BP1, ZC3H7B, ACO2, TOB2, ENSG00000289841, PHF5A, POLR3H, MIR378I, NDUFA6, NDUFA6-DT, POLDIP3, Z93241.1, RNU12,
PACSIN2, PARVB, LOC730668, PPARA, CDPF1, ENSG00000289858, TRMU, LOC105377205, PANX2, TRABD, TUBGCP6, ENSG00000288871, MAPK11, SCO2, ARSA, ENSG00000289244, CRBN, ITPR1, ITPR1-DT, LOC124906209, BHLHE40, EDEM1, AC026202.2, AC026202.3, OXTR,
RAD18, SETD5, THUMPD3-AS1, RPUSD3, PRRT3, EMC3, ENSG00000180385, ENSG00000291224, VHL, ENSG00000272410, ENSG00000289763, LINC00852, VGLL4, PPARG, NUP210, HDAC11, HDAC11-AS1, XPC, LSM3, NR2C2, FGD5-AS1, SH3BP5, ENSG00000249786, HACL1, BTD,
ANKRD28, KAT2B, UBE2E2, UBE2E2-DT, UBE2E1, ENSG00000223791, NGLY1, OXSM, EOMES, CMC1, CIAO2AP1, GPD1L, CMTM6, GLB1, TMPPE, RNU6-1301P, PLCD1, ACAA1, CSRNP1, AC092053.2, LOC105377035, RPSA, RPL7AP83, SS18L2, ENSG00000289558,
NKTR, CCDC13, LINC01988, ENSG00000186448, ENSG00000233509, TMIE, NBEAL2, SMARCC1, TREX1, CELSR3, ENSG00000228350, IP6K2, DALRD3, NDUFAF3, MIR425, MIR191, NICN1, ENSG00000283189, GMPPB, IP6K1, INKA1, RBM6, GNAI2, IFRD2, HYAL3,
NAA80, HYAL2, RASSF1, RASSF1-AS1, C3orf18, AC096920.1, RAD54L2, TEX264, LOC124906237, ABHD14B, ACY1, ENSG00000242797, NT5DC2, GNL3, PBRM1, AC097015.1, CACNA1D, TASOR, ARF4, ENSG00000272146, PDHA1P1, PDHB, PTPRG, MAGI1, EOGT,
ENSG00000244513, MITF, LINC00877, GXYLT2, ENSG00000291222, GBE1, C3orf38, ARL13B, PROS1, NSUN3, DHFR2, ENSG00000290819, DCBLD2, AC091212.1, LINC00973, NIT2, SENP7, PCNP, RPL24, ENSG00000244119, RDUR, LINC01215, C3orf52, GTPBP8, AC074044.1,
ATP6V1A, NAA50, AC108693.2, ZDHHC23, TIGIT, ENSG00000243276, UPK1B, B4GALT4, ARHGAP31, TMEM39A, ENSG00000272967, PLA1A, GOLGB1, ENSG00000288868, CD86, CSTA, PARP14, SEC22A, SLC12A8, RPN1, RAB7A, CFAP92, H1-10, RPL32P3, PIK3R4,
ATP2C1, MRPL3, LOC105374114, TOPBP1, ENSG00000291042, SRPRB, AC080128.2, RYK, ENSG00000214289, ANAPC13, CEP63, ENSG00000288700, AC016931.1, NCK1-DT, FAIM, PIK3CB, AC117383.1, ATP1B3, XRN1, DIPK2A, RNA5SP144, HLTF, HLTF-AS1, HPS3, TM4SF1,
TM4SF1-AS1, TSC22D2, MISO1, TIPARP, LINC00881, ENSG00000289409, IL12A, KPNA4, KRT8P12, ARL14, PPM1L, PDCD10, SERPINI1, MYNN, ENSG00000244039, AC061708.1, NCEH1, AC108667.2, ECT2, LINC02015, FXR1, DNAJC19, SOX2-OT, ATP11B, ENSG00000240063,
DCUN1D1, LAMP3, B3GNT5, ALG3, EEF1AKMT4, EEF1AKMT4-ECE2, EIF4G1, EPHB3, LINC02069, ETV5, ENSG00000226859, RPL39L, TP63, IL1RAP, MB21D2, OPA1, EEF1A1P23, TMEM44, ENSG00000229334, LOC124909475, SDHAP2, PCYT1A, UBXN7, PIGX, CEP19,
SENP5, ENSG00000289446, DLG1, DLG1-AS1, RUBCN, TMEM175, GAK, ENSG00000273179, CTBP1, CTBP1-DT, MAEA, UVSSA, NELFA, RNF4, TNIP2, NOP14, GRK4, MSX1, KIAA0232, AC097382.3, RNA5SP152, SLC2A9-AS1, WDR1, ENSG00000246095, CPEB2

Transcription factor: NFKB1 (nuclear factor kappa B subunit 1)
